Phenotype: abnormal ureter development
Species: Mus musculus
Database: Mouse Genome Informatics, Mammalian Phenotype annotations of single-gene genotypes
Description: any anomaly in the differentiation of the tube that conducts the urine from the renal pelvis to the bladder
Identifier: MP:0003672
Parent terms: is a abnormal ureter morphology; is a abnormal urinary system development

Genes whose perturbation gives this phenotype (11):
- Tshz3 (teashirt zinc finger family member 3): Tshz3<tm1Lafa>/Tshz3<tm1Lafa> PMID:18776146
- Ret (ret proto-oncogene): Ret<tm1Cos>/Ret<tm1Cos> PMID:8114940
- Itga8 (integrin alpha 8): Itga8<tm1Lfr>/Itga8<tm1Lfr> PMID:9054500
- Gata2 (GATA binding protein 2): Gata2<tm2(Gata2)Jeng>/Gata2<tm2(Gata2)Jeng> PMID:18233958
- Dlg1 (discs large MAGUK scaffold protein 1): Dlg1<tm1Jhm>/Dlg1<tm1Jhm> PMID:17172448; Dlg1<tm1Taki>/Dlg1<tm1Taki> PMID:17435047
- Pdgfra (platelet derived growth factor receptor, alpha polypeptide): Pdgfra<tm12.1Sor>/Pdgfra<+> PMID:19217431
- Agtr2 (angiotensin II receptor, type 2): Agtr2<tm1Tin>/Y PMID:10024874; Agtr2<tm1Tin>/Agtr2<tm1Tin> PMID:10024874
- Bmp4 (bone morphogenetic protein 4): Bmp4<tm2Blh>/Bmp4<+> PMID:10749566
- Spry1 (sprouty RTK signaling antagonist 1): Spry1<tm1.1Jdli>/Spry1<tm1.1Jdli> PMID:15691764
- Foxc1 (forkhead box C1): Foxc1<ch>/Foxc1<ch> PMID:5500588
- Fstl1 (follistatin-like 1): Fstl1<tm1.1Nju>/Fstl1<tm1.1Nju> PMID:22485132
